Gene list: Vein Endothelial cell - Liver
Species: Homo sapiens
Database: Enrichr library HuBMAP ASCTplusB augmented 2022
Set type: marker genes of a cell type
Resource: https://hubmapconsortium.github.io/ccf-asct-reporter/

Genes (102):
SLC8A1, GPR4, ZSCAN18, CD93, FXYD6, PCDH12, SH2D3C, GIMAP6, SPARCL1, RHOJ, GJA4, CMKLR1, ARHGEF6, SCARF1, PDE1B, GNA14, CD34, SHROOM4, AEBP1, LILRB5, SLFN11, MEF2C, GGTA1P, TEK, SHE,
GMFG, PREX2, BTNL9, CCM2L, KCTD12, TMEM255B, PRELP, PPP1R16B, UNC5C, ADA2, LAIR1, FGD5, GIMAP5, LMO2, EMCN, ERG, MS4A6A, CLEC14A, TMEM273, CDH5, FILIP1, PLVAP, LDB2, HLA-DPB1, GIMAP4,
CYRIA, SELE, FEZ1, LRRC32, CCDC3, NOTCH4, ECSCR, CYYR1, CLEC1A, NFASC, ZMAT1, RCSD1, MGP, IRAG1, BCL6B, CALCRL, VSTM4, LILRB2, ADGRL4, DIPK2B, MMRN2, GIMAP7, MYCT1, ADGRF5, JAM2,
GJA5, ARHGEF15, ELN, AQP1, MPEG1, PECAM1, FLT1, ABI3, GIMAP1, TMEM204, NHSL2, ADCY4, EXOC3L2, KDR, HCLS1, LHFPL6, WDFY4, ROBO4, ACVRL1, APLNR, ARHGAP25, FBXL7, VWF, FLT4, TM4SF18,
TIE1, GIMAP8
